Compound: purpurogallin
Species: Homo sapiens
Database: DSigDB
Evidence: ChEMBL activity

Targets (23):
- BAZ2B (bromodomain adjacent to zinc finger domain 2B): Potency 794.3 nM
- POLB (DNA polymerase beta): Potency 158.5 nM
- HPGD (15-hydroxyprostaglandin dehydrogenase): Potency 5011.9 nM
- ALDH1A1 (aldehyde dehydrogenase 1 family member A1): Potency 8912.5 nM; Potency 1584.9 nM
- L3MBTL1 (L3MBTL histone methyl-lysine binding protein 1): Potency 562.3 nM
- RECQL (RecQ like helicase): Potency 2511.9 nM
- CBFB (core-binding factor subunit beta): Potency 446.7 nM; Potency 631.0 nM
- RUNX1 (RUNX family transcription factor 1): Potency 446.7 nM; Potency 631.0 nM
- GAPDH (glyceraldehyde-3-phosphate dehydrogenase): Potency 36588.1 nM
- MAPT (microtubule associated protein tau): Potency 11220.2 nM; Potency 2818.4 nM; Potency 7079.5 nM; Potency 3162.3 nM
- MCL1 (MCL1 apoptosis regulator, BCL2 family member): IC50 54000.0 nM
- CDK5R1 (cyclin dependent kinase 5 regulatory subunit 1): AC50 23217.0 nM
- GAA (alpha glucosidase): Potency 14125.4 nM
- TNNI3 (troponin I3, cardiac type): IC50 3615.0 nM
- KDM4A (lysine demethylase 4A): Potency 891.3 nM
- TNNC1 (troponin C1, slow skeletal and cardiac type): IC50 3615.0 nM
- TNNT2 (troponin T2, cardiac type): IC50 3615.0 nM
- BLM (BLM RecQ like helicase): Potency 12589.3 nM; Potency 3548.1 nM
- KDM4E (lysine demethylase 4E): Potency 3981.1 nM; Potency 7943.3 nM
- CDK5 (cyclin dependent kinase 5): AC50 23217.0 nM
- EHMT2 (euchromatic histone lysine methyltransferase 2): Potency 562.3 nM
- APEX1 (apurinic/apyrimidinic endodeoxyribonuclease 1): Potency 446.7 nM
- ALOX15 (arachidonate 15-lipoxygenase): Potency 3981.1 nM
